Organism: Homo sapiens
Source: LncTarD

Positively regulated targets (3):
- MALAT1 (metastasis associated lung adenocarcinoma transcript 1): Cervical cancer, transcriptional regulation, cell proliferation(+);cell migration(+);cell invasion(+);cell growth(+); PMID 34659524
- MIR9-3HG (MIR9-3 host gene): Ovary adenocarcinoma, tumorigenesis(+); PMID 33436409
- TMPOP2 (thymopoietin pseudogene 2): Cervical cancer, cell cycle(+);cell proliferation(+);p53 signaling pathway(+); PMID 30728257

Regulator (lncRNA or gene): E7
